positive regulation of anaphase-promoting complex-dependent catabolic process
Bos taurus, Gene Ontology annotations

Any process that activates or increases the frequency, rate or extent of anaphase-promoting complex-dependent catabolic process.

Identifier: GO:1905786
Parent terms: is a positive regulation of proteasomal ubiquitin-dependent protein catabolic process; is a regulation of anaphase-promoting complex-dependent catabolic process
Regulates: positively regulates anaphase-promoting complex-dependent catabolic process
Aspect: biological process
Evidence codes: IBA biological aspect of ancestor; IEA electronic annotation

Genes annotated directly (3):
- CDC20B (cell division cycle 20B): involved in, IBA
- AKT1 (AKT serine/threonine kinase 1): involved in, IEA
- CDC20 (cell division cycle 20): involved in, IBA
